# negative regulation of heart rate by acetylcholine

Organism: Rattus norvegicus
Source: Gene Ontology annotations
Aspect: biological process
Evidence codes: IMP mutant phenotype

The process in which acetylcholine released from vagus nerve endings binds to muscarinic receptors on the pacemaker cells and decreases the rate of heart muscle contraction.

Genes annotated directly (1):
- Chrm3 (cholinergic receptor, muscarinic 3): involved in, IMP PMID:9316844

Identifier: GO:0003063
Parent terms: is a regulation of heart rate by chemical signal; is a negative regulation of heart rate; part of regulation of systemic arterial blood pressure by acetylcholine
